Organism: Mus musculus
Source: Gene Ontology annotations
Aspect: biological process
Evidence codes: IEA electronic annotation; ISO sequence orthology

Genes annotated directly (3):
- Acsl3 (acyl-CoA synthetase long-chain family member 3): involved in, IEA; ISO
- Capn2 (calpain 2): involved in, ISO; IEA
- Rab38 (RAB38, member RAS oncogene family): involved in, ISO; IEA

GO term: positive regulation of phosphatidylcholine biosynthetic process
Any process that activates or increases the frequency, rate or extent of phosphatidylcholine biosynthetic process.
Identifier: GO:2001247
Synonyms: positive regulation of phosphatidylcholine anabolism; positive regulation of phosphatidylcholine biosynthesis; positive regulation of phosphatidylcholine formation; positive regulation of phosphatidylcholine synthesis
Parent terms: is a positive regulation of phospholipid biosynthetic process; is a regulation of phosphatidylcholine biosynthetic process
Regulates: positively regulates phosphatidylcholine biosynthetic process
